# gut wall

Organism: Homo sapiens
Source: Harmonizome dataset TISSUES Text-mining Tissue Protein Expression Evidence Scores
Set type: tissue
Association: protein-tissue associations from automated text-mining of biomedical literature
Measurement: association by text-mining

Genes (234):
RET, GDNF, SOX10, EDNRB, TAC1, VIP, EDN3, ELAVL3, CHAT, NRTN, NPS, CALCA, CALB2, CALB1, GFRA1, NPY, HTR3A, CCK, CYP3A4, SST, GAL, GRP, PRNP, TH, ENO2,
NTS, B3GAT1, PYY, NTF3, ARTN, PSPN, ACHE, MLN, RASGEF1A, PPIG, HOXB5, DBH, SEMA5A, GAST, SYP, GHRL, HOXA4, MRGPRF, GFAP, SLC18A3, HAND2, DECR1, P2RX2, TACR1, PPY,
GNG3, TACR3, GCG, FOS, SH3BGR, GHSR, KIFBP, NGF, CLDN11, TMEM100, MRGPRE, NGFR, SORBS2, HCRTR1, CARTPT, SLC6A4, TCOF1, CD79A, IGLV1-51, SNCA, CSGALNACT2, PHACTR4, CNR1, PDYN, NRG1,
DOK6, SH3BGRL, S100B, ABCB1, DPF3, MYO5A, PROKR1, ARL6IP1, CHRNA4, BDNF, GPBAR1, TPH1, ARHGEF3, NES, SPAG7, ADCYAP1, ZEB2, TRPV1, NTF4, NTNG1, SOX8, ASCL1, STAM2, GABBR1, ECE1,
ASIC3, HCRT, PAX3, NTRK3, CRH, HMOX2, GFRA3, NTN1, ALB, TACR2, PHOX2A, KNG1, CHGA, NMU, SLC6A2, NALCN, SMURF1, HOXA13, CTNNAL1, DOK4, RGMB, MYLK, ANO1, IL1B, P2RY1,
SHARPIN, NOS1, MNX1, RBFOX3, NCAM1, ATG16L1, BMP4, NTNG2, P2RX3, NOG, MLNR, KCNA1, CYP3A43, INA, NEO1, CD4, DLG5, IQGAP2, CYP2D7, L1CAM, NOD2, ABAT, CYP2D6, STC1, TRPC7,
PBX3, POFUT1, HTR7, SCN2A, NDUFB11, MPO, MYLK3, WNT1, CRYGD, HOXB7, ABCC9, MAP2, CHD3, BMPR2, BMP2, TRPA1, LARS1, PGPEP1, INS, FOXD3, TOM1, CTRB2, GALP, ENTPD2, RNF115,
PRSS58, PAX4, EDN2, OPHN1, TRAPPC9, ELSPBP1, SLC6A20, GNAT3, CASP3, CCL25, CTRB1, SHH, MYLIP, CHRNA7, CNTF, HIPK2, MARK3, TRPC4, UCN, STX1A, LEP, SEMA3A, HOXD9, BDKRB1, INF2,
PBX2, AKT1, EPB41L2, NRG3, HCN2, EDNRA, SHC3, BMP10, AQP1, DPYS, RAB43, PROS1, RGMA, TMEFF2, RAPH1, CHGB, CCKAR, FCGRT, OPRL1, HLX, HOXB8, PTK7, BBS2, KCNIP4, DBI,
HOXB9, SPON1, GLP2R, CFTR, P2RX1, WTIP, MME, STX1B, GAP43
